# mitochondrial fusion (GO:0008053)

Organism: Drosophila melanogaster
Source: FlyEnrichr library GO Biological Process 2018
Set type: genes annotated to a Gene Ontology biological process

Genes (9):
Chchd3, fzo, rho-7, Gdap1, Afg3l2, Miga, YME1L, Opa1, Marf
